optic stalk
Danio rerio, FishEnrichr library Anatomy GeneRIF Predicted zscore

Set type: genes predicted for the term from their co-expression with genes already linked to it

Genes (50):
arxa, bmp3, boc, cdh2, cldn5a, col4a5, col4a6, crabp2a, dla, dld, efemp2a, epha4a, ephb4a, fbn3, fgfr2, foxc1a, fras1, frem1b, frem3, gli1, gli2a, gli2b, greb1, her12, hmcn2,
hoxb1a, hoxd4a, isl2a, lama5, lamb1a, lrp5, mdka, meis1b, mmp15b, myh10, net1, neurog1, notch3, nr2e1, nr2f1a, pdgfra, ptch2, sec31a, shha, smo, sox9a, wnt5b, yap1, zbtb16a, znf503
